regulation of lipid catabolic process
Rattus norvegicus, Gene Ontology annotations

Any process that modulates the frequency, rate, or extent of the chemical reactions and pathways resulting in the breakdown of lipids.

Identifier: GO:0050994
Synonyms: regulation of lipid breakdown; regulation of lipid catabolism; regulation of lipid degradation
Parent terms: is a regulation of catabolic process; is a regulation of lipid metabolic process
Regulates: regulates lipid catabolic process
Child terms with annotated genes: regulation of triglyceride catabolic process (19); regulation of fatty acid beta-oxidation (24); negative regulation of lipid catabolic process (33); positive regulation of lipid catabolic process (38); regulation of phospholipid catabolic process (9); regulation of prostaglandin catabolic process (1); regulation of glucosylceramide catabolic process (4)
Aspect: biological process
Evidence codes: IDA direct assay; IEA electronic annotation; ISO sequence orthology

Genes annotated directly (5):
- Cartpt (CART prepropeptide): involved in, IDA PMID:23318496
- Rarres2 (retinoic acid receptor responder 2): involved in, IEA; ISO
- Ldlr (low density lipoprotein receptor): involved in, IEA
- Thra (thyroid hormone receptor alpha): acts upstream of or within, ISO
- Sirt6 (sirtuin 6): involved in, IEA; ISO

Further genes annotated to more specific terms (77):
- Irs1 (insulin receptor substrate 1)
- Mtln (mitoregulin)
- Prkaca (protein kinase cAMP-activated catalytic subunit alpha)
- Pak4 (p21 (RAC1) activated kinase 4)
- Mlycd (malonyl-CoA decarboxylase)
- Adrb3 (adrenoceptor beta 3)
- Tnf (tumor necrosis factor)
- Bscl2 (BSCL2 lipid droplet biogenesis associated, seipin)
- Pink1 (PTEN induced kinase 1)
- Obp2a (odorant binding protein 2A)
- Apoa2 (apolipoprotein A2)
- Cpt1a (carnitine palmitoyltransferase 1A)
- Irs2 (insulin receptor substrate 2)
- Endou (endonuclease, poly(U)-specific)
- Idh1 (isocitrate dehydrogenase (NADP(+)) 1)
- Adora1 (adenosine A1 receptor)
- Prkce (protein kinase C, epsilon)
- Pik3cg (phosphatidylinositol-4,5-bisphosphate 3-kinase, catalytic subunit gamma)
- Fgf21 (fibroblast growth factor 21)
- Sctr (secretin receptor)
- Enpp7 (ectonucleotide pyrophosphatase/phosphodiesterase 7)
- Cidea (cell death-inducing DFFA-like effector a)
- Gimap5 (GTPase, IMAP family member 5)
- Adra2a (adrenoceptor alpha 2A)
- Hcar2 (hydroxycarboxylic acid receptor 2)
- Mfsd2a (MFSD2 lysolipid transporter A, lysophospholipid)
- Tysnd1 (trypsin like peroxisomal matrix peptidase 1)
- Il1b (interleukin 1 beta)
- Mir127 (microRNA 127)
- Prkaa1 (protein kinase AMP-activated catalytic subunit alpha 1)
- Adipoq (adiponectin, C1Q and collagen domain containing)
- Apoa5 (apolipoprotein A5)
- ENSRNOG00000070329
- Crtc3 (CREB regulated transcription coactivator 3)
- Pde3b (phosphodiesterase 3B)
- Angptl3 (angiopoietin-like 3)
- Alk (ALK receptor tyrosine kinase)
- Dbi (diazepam binding inhibitor, acyl-CoA binding protein)
- Cnr1 (cannabinoid receptor 1)
- Apoh (apolipoprotein H)
- Pnpla2 (patatin like domain 2, triacylglycerol lipase)
- Daglb (diacylglycerol lipase, beta)
- Abcd2 (ATP binding cassette subfamily D member 2)
- Plin5 (perilipin 5)
- Abhd5 (abhydrolase domain containing 5, lysophosphatidic acid acyltransferase)
- Fabp1 (fatty acid binding protein 1)
- Ins2 (insulin 2)
- Mir16-2 (microRNA 16-2)
- Fmc1 (formation of mitochondrial complex V assembly factor 1)
- Apoc1 (apolipoprotein C1)
- Pla2g6 (phospholipase A2 group VI)
- Apoc2 (apolipoprotein C2)
- Sorl1 (sortilin related receptor 1)
- Apoa4 (apolipoprotein A4)
- Abcb11 (ATP binding cassette subfamily B member 11)
- Plin1 (perilipin 1)
- Akt2 (AKT serine/threonine kinase 2)
- Sirt1 (sirtuin 1)
- Pla2g5 (phospholipase A2, group V)
- Acacb (acetyl-CoA carboxylase beta)
- Cidec (cell death-inducing DFFA-like effector c)
- Apoc3 (apolipoprotein C3)
- Adipor1 (adiponectin receptor 1)
- Twist1 (twist family bHLH transcription factor 1)
- Akt1 (AKT serine/threonine kinase 1)
- Prkcd (protein kinase C, delta)
- Scarb1 (scavenger receptor class B, member 1)
- Mir195 (microRNA 195)
- Etfbkmt (electron transfer flavoprotein subunit beta lysine methyltransferase)
- Lonp2 (lon peptidase 2, peroxisomal)
- Hpgd (15-hydroxyprostaglandin dehydrogenase)
- Sct (secretin)
- Abcd1 (ATP binding cassette subfamily D member 1)
- Gpld1 (glycosylphosphatidylinositol specific phospholipase D1)
- Clstn3 (calsyntenin 3)
- Mtor (mechanistic target of rapamycin kinase)
- Hcar1 (hydroxycarboxylic acid receptor 1)
